histidinol-phosphatase activity
Candida albicans SC5314, Gene Ontology annotations

Catalysis of the reaction: L-histidinol phosphate + H2O = L-histidinol + phosphate.

Identifier: GO:0004401
Parent terms: is a phosphatase activity
Aspect: molecular function
Evidence codes: IBA biological aspect of ancestor

Genes annotated directly (1):
- CAALFM_C703650WA (histidinol-phosphatase): enables, IBA
